GO term: NADP+ metabolic process
Species: Drosophila melanogaster
Database: Gene Ontology annotations
Description: The chemical reactions and pathways involving nicotinamide adenine dinucleotide phosphate (NADP+), a coenzyme that interconverts with its reduced form, NADPH, in many redox and biosynthetic reactions.
Identifier: GO:0006739
Synonyms: NADP (oxidized) metabolic process; NADP (oxidized) metabolism; NADP (reduced) metabolic process; NADP (reduced) metabolism; NADP metabolic process; NADP metabolism
Parent terms: is a purine nucleotide metabolic process; is a nicotinamide nucleotide metabolic process
Child terms with annotated genes: NADPH regeneration (12); NADP+ biosynthetic process (3)
Aspect: biological process
Evidence codes: IBA biological aspect of ancestor; IDA direct assay; ISS sequence or structural similarity

Genes annotated directly (3):
- cu (curled): involved in, IDA PMID:31147539
- Idh (Isocitrate dehydrogenase): involved in, IBA
- Zw (Zwischenferment): involved in, ISS

Further genes annotated to more specific terms (13):
Rpi Pgd Rpe Men-b Nadk2 Nadk1a Taldo CG5103 CG7140 Nadk1b Pgls Men CG8036
